# signals

Organism: Homo sapiens
Source: Harmonizome dataset GeneRIF Biological Term Annotations
Set type: biological term
Association: gene-biological term associations from literature-supported statements describing functions of genes
Measurement: association by literature curation

Genes (1041):
ABCA1, ABCB1, ABL1, ACAP1, ACOT7, ADCY6, ADIPOQ, ADM, ADORA2A, ADORA2B, ADRA1B, ADRB2, AFAP1L2, AGER, AGRP, AGT, AGTPBP1, AICDA, AIFM1, AIM2, AKAP13, AKAP9, AKR1E2, AKT1, AKT2,
ALK, ALKBH8, ALPL, ANGPT1, ANKRD11, ANKRD2, ANKRD6, ANXA2, AP1M2, AP2M1, AP3M1, AP4M1, APC, APOA1, APOE, APP, AR, ARAF, ARAP2, ARF4, ARF6, ARRB1, ATF2, ATF3, ATF4,
ATF5, ATF6, ATG13, ATM, ATP1A1, ATP2B4, ATP7A, ATP7B, ATP8B1, ATR, ATXN3, AUP1, AURKA, AXL, AZGP1, BAD, BAG3, BAG4, BAK1, BAX, BBC3, BCAP31, BCL10, BCL2, BCL2L1,
BCL2L11, BCL3, BCL6, BCLAF1, BCR, BDKRB1, BDKRB2, BECN1, BID, BLVRA, BMI1, BMP2, BMP3, BMP4, BMP5, BMPR2, BMX, BRAF, BRCA1, BTG2, BTK, BTLA, BTN3A1, BUB1, BUB1B,
C3, CACNA1G, CADM1, CALCA, CALM3, CALR, CAMK2B, CAMK2G, CAMSAP2, CAMTA1, CAPN10, CASP4, CASP8, CASP8AP2, CASR, CAV1, CBL, CCL16, CCL2, CCL20, CCL26, CCL27, CCM2, CCN2, CCN3,
CCNB1, CCND1, CCND3, CCNE1, CCR1, CCR2, CCR3, CCR5, CCR6, CCR7, CD1D, CD2, CD226, CD244, CD27, CD274, CD28, CD300LB, CD34, CD37, CD38, CD4, CD40, CD40LG, CD44,
CD46, CD47, CD48, CD70, CD81, CD86, CD9, CD99, CDC42, CDC6, CDC73, CDH1, CDH2, CDH5, CDK2, CDKAL1, CDKN1A, CDKN1B, CDKN1C, CDKN2A, CDKN2B, CDT1, CEBPA, CEBPB, CENPA,
CFLAR, CFTR, CGA, CHEK1, CHEK2, CHMP1A, CHRM1, CHRM3, CHRNA7, CHRNA9, CHRNB1, CHRND, CHUK, CIB1, CIITA, CLDN1, CLDN4, CLEC16A, CLEC4E, CLEC7A, CLN6, CMKLR1, CMYA5, CNR2, COG8,
COL1A1, COL1A2, COL2A1, COL9A1, COPS5, CORO1A, CR1, CREB1, CRH, CRK, CRP, CRTC1, CRTC2, CRTC3, CSF1R, CSF2, CSK, CTNNAL1, CTNNB1, CTNNBIP1, CTNNBL1, CTNND1, CX3CL1, CXCL12, CXCL16,
CXCL8, CXCR3, CXCR4, CXCR5, CXCR6, CYBB, CYC1, CYTIP, DAB1, DAPK1, DAPP1, DAXX, DCN, DDIT4, DDR1, DEFB1, DGKE, DHX33, DIABLO, DIO2, DLG5, DLL4, DLX1, DNAAF4, DNASE1,
DNASE1L3, DOCK3, DRD2, DRD3, DUOX1, DUX1, DUX4L1, DVL1, DVL2, DVL3, DYRK1A, E2F1, ECE1, EFNB2, EGF, EGFR, EGR1, EIF2AK2, EIF2AK3, EIF3I, EIF4E, EIF4EBP1, EMD, EMSY, EPCAM,
EPHB4, EPHB6, EPN1, EPOR, ERBB2, ERN1, ERRFI1, ESR1, ESR2, ETF1, ETV6, EXO1, EXOC6, EZR, F2R, F2RL1, F2RL2, F5, F8, F9, FA2H, FADD, FAS, FASLG, FBLN5,
FBXO32, FCER1A, FCER2, FCGR1A, FCGR2A, FCGR2B, FCGR3A, FCGR3B, FES, FGF2, FGF23, FGF3, FGFR1, FGFR2, FGG, FHIT, FHL2, FIP1L1, FLT1, FLT3LG, FN1, FOLR1, FOXA2, FOXC1, FOXL2,
FOXO1, FOXP3, FOXP4, FPR1, FSHB, FUS, FUT4, FXR1, FXR2, FYN, G6PD, GAB1, GADD45A, GAPDH, GAS6, GATA3, GDF15, GDNF, GGA3, GH1, GHSR, GJA1, GJA5, GKN1, GLB1,
GLI1, GLRA1, GLUD1, GLUD2, GNA14, GNAQ, GNAS, GNAT3, GNAZ, GNRH1, GNRHR, GP1BA, GP6, GPLD1, GPR17, GPR4, GPR55, GREM1, GRIA2, GRID2, GRIK1, GRM5, GSK3B, GTF2I, GZMB,
H2AX, HCAR3, HCK, HCRT, HCRTR1, HDAC4, HES1, HGF, HHEX, HIF1A, HIP1, HK1, HLA-DRA, HMGA1, HMGB1, HMOX1, HNRNPH1, HOXA4, HOXA5, HOXB13, HOXB4, HPGD, HRAS, HRH4, HSD17B2,
HSPA1A, HSPA4, HSPA8, HSPD1, ICAM1, ICOS, ICOSLG, ID1, ID2, IDH2, IER3, IFN1@, IFNA1, IFNAR1, IFNB1, IFNG, IFNGR1, IFNL1, IFNL2, IGF1, IGF1R, IGF2, IGF2BP1, IGFBP3, IGFBP5,
IHH, IKBKB, IKBKE, IKBKG, IL10, IL10RB, IL12A, IL12B, IL12RB1, IL15, IL17A, IL18, IL1A, IL1B, IL1R1, IL1RN, IL2, IL21, IL21R, IL23A, IL24, IL2RA, IL2RG, IL3, IL31RA,
IL33, IL4, IL5, IL6, IL6R, IL7, IL7R, IL9R, ILK, INHBA, INPPL1, INS, IQGAP1, IRAK1, IRAK4, IRF3, IRF5, IRF9, IRS2, IRS4, ITCH, ITGA2, ITGA2B, ITGA4, ITGA5,
ITGA6, ITGAL, ITGAM, ITGAV, ITGB1, ITGB2, ITGB3, ITGB4, ITK, ITPKA, ITPKB, ITPKC, ITPR1, ITPRID2, JAK1, JAK2, JAK3, JUN, KARS1, KAT2B, KAT5, KCNK18, KCNMA1, KDM1A, KDR,
KHDRBS1, KIR2DL1, KISS1, KISS1R, KIT, KITLG, KLF10, KLF4, KLK4, KLRK1, KMT2A, KNG1, KPNA1, KPNB1, KRAS, KRIT1, KRT14, KSR2, LAG3, LAMA3, LAMP1, LAT, LAT2, LCK, LCP1,
LEP, LETM1, LGALS1, LGALS3, LIMK2, LMAN1, LMAN2L, LPAR1, LPAR2, LPAR3, LPP, LRAT, LRP6, LRP8, LRRC32, LRRFIP2, LTA, LTBR, LUC7L3, LY96, LYN, LYPLA1, MAFB, MAGEA3, MALT1,
MAP2K1, MAP3K1, MAP3K14, MAP3K5, MAP3K7, MAPK1, MAPK12, MAPK14, MAPK3, MAPK8, MAPKAP1, MAPT, MAVS, MBL2, MC3R, MC5R, MCFD2, MCL1, MCM2, MCM7, MCM9, MDM2, MECOM, MECP2, MEF2A,
MEF2C, MEPE, MERTK, MET, MFN2, MGMT, MICA, MID1, MIF, MIR142, MIR146A, MIR155, MIR17, MIR20A, MIR25, MIR34A, MIR494, MIRLET7A1, MITF, MLLT3, MME, MMP14, MMP2, MMP25, MMP8,
MMP9, MPL, MRTFA, MST1R, MTBP, MTCH1, MTOR, MUC1, MYBL2, MYBPH, MYC, MYCN, MYD88, MYH9, MYL2, MYLK, MYO1C, MYOD1, NANOG, NCK1, NCKAP1L, NCOR2, NDRG2, NDUFA13, NEDD4,
NEU1, NF1, NF2, NFATC1, NFE2L2, NFKB1, NFKBIA, NGF, NHERF2, NIN, NKX3-2, NLRP2, NLRP3, NLRP6, NME2, NODAL, NOP53, NOS2, NOS3, NOTCH1, NOTCH2, NOX4, NPAT, NPC1, NPHS1,
NPM1, NPR2, NPY, NQO1, NR1H4, NR1I2, NR3C1, NR3C2, NR4A1, NR4A2, NR4A3, NRAS, NRG1, NRP1, NSD1, NTRK3, NUCKS1, NUCLEOLIN, NUDT21, NUMB, OCLN, OGG1, OLR1, ORAI1, ORM1,
OS9, OSBP, OSM, OSR1, P2RX7, P2RY2, P2RY6, PABPC4, PAK1, PAK6, PALLD, PANX1, PAPSS1, PAPSS2, PARP1, PAX2, PAX8, PDCD1, PDCD6, PDF, PDGFB, PDGFRA, PDGFRB, PDLIM2, PDX1,
PEAR1, PECAM1, PELP1, PEX19, PGR, PICALM, PIK3CA, PIK3CG, PIK3R1, PIM1, PIM2, PIN1, PINK1, PKD1, PKM, PKN1, PKN2, PKN3, PLA2G6, PLAU, PLAUR, PLCB1, PLCB2, PLCB4, PLCD1,
PLCG1, PLD1, PLD2, PLK1, PLXND1, PMAIP1, PML, POMC, PON3, POU2F1, PPARGC1A, PPRC1, PRKAA1, PRKAB1, PRKACA, PRKAR1A, PRKCA, PRKCB, PRKCD, PRKCE, PRKCI, PRKCQ, PRKCZ, PRKD2, PRKN,
PRL, PRMT5, PRNP, PROC, PRODH, PROX1, PSEN1, PSMD4, PTEN, PTGDR, PTGER2, PTGER4, PTGES, PTGFR, PTGS2, PTHLH, PTK2, PTK2B, PTK7, PTN, PTPN11, PTPN3, PTPN6, PTPRZ1, PTX3,
PXN, RAB27A, RAC1, RACK1, RAD18, RAD9A, RAF1, RAG1, RAG2, RAI1, RALGDS, RAP1GAP, RAPGEF3, RASGRP1, RASSF1, RB1, RB1CC1, RBM4, RBM8A, RBPJ, RECQL4, RELA, RELB, RELN, RER1,
REST, RET, RFFL, RGS2, RGS3, RHBDF1, RHOA, RHOG, RHOH, RHOU, RICTOR, RIGI, RIN3, RIPK1, RIPK2, RIPK3, RIT1, RNF43, RNU1-1, ROCK2, ROR2, RORB, RPS2, RUNX1, RUNX1T1,
RUNX2, S100A10, S100A2, S100A8, S1PR1, SAA1, SAE1, SAMSN1, SDC1, SDC3, SDC4, SELE, SEMA3A, SEMA3B, SEMA3E, SEMG2, SERPINA1, SERPINE1, SFTPA1, SGK1, SH2D1A, SH3BP1, SHC1, SHH, SIGLEC1,
SIN3A, SIRT1, SIVA1, SKP2, SLC11A2, SLC23A1, SLC23A2, SLC2A1, SLC2A4, SLC30A1, SLC30A8, SLC3A2, SLC46A2, SLC5A1, SLC6A3, SLC6A4, SLC8A1, SLC8A3, SLC8B1, SLC9A1, SMAD2, SMAD3, SMAD5, SNAI1, SNCA,
SNX17, SOCS1, SOD1, SON, SORL1, SOS1, SP1, SP7, SPATA2, SPI1, SPP1, SPRED3, SPRR1B, SPRY4, SQSTM1, SRC, SRF, SSTR5, STAG1, STAG2, STAT1, STAT2, STAT3, STAT5B, STAT6,
STIM1, STIM2, STK11, STK16, STK17B, STK24, STK39, STMN2, STUB1, SYK, TAC1, TADA3, TAF7, TBX5, TBXA2R, TBXT, TCIRG1, TCL1A, TEK, TERT, TFAP2A, TGFB1, TGFB1I1, TGFB2, TGFB3,
TGFBI, TGFBR2, TGIF1, TGM2, THBD, THBS1, TIAM1, TICAM1, TICRR, TIMP1, TIMP2, TLN1, TLR2, TLR3, TLR4, TLR7, TLR9, TMEM109, TNF, TNFRSF10B, TNFRSF13B, TNFRSF14, TNFRSF1A, TNFRSF25, TNFRSF4,
TNFRSF6B, TNFRSF9, TNFSF10, TNFSF12, TNFSF13, TNFSF13B, TNFSF4, TNFSF9, TNIP1, TNK2, TNNI3, TNPO1, TOB2, TP53, TP53BP2, TPX2, TRA, TRAF3, TRAF5, TRAF6, TRANK1, TRAP1, TREM1, TRIB3, TRIM33,
TRIP6, TRPC1, TRPC3, TRPC4, TRPC5, TRPC6, TRPM2, TRPM4, TSC1, TSC2, TSLP, TTC1, TUBB3, TUBG1, TWIST1, TWIST2, TXN, TYK2, TYMP, TYRO3, TYROBP, U2AF2, UBA2, UBE2W, UBR5,
UCP3, ULK1, UNC119, UNC13D, USF1, USF2, USP1, USP6NL, UTP14C, VAMP4, VAMP7, VAPB, VAV1, VCL, VEGFA, VHL, VIM, VSIG4, WAS, WASF2, WASL, WDR48, WLS, WNT1, WNT2B,
WNT3A, WNT5A, WNT9B, WT1, XIAP, XPO1, XPO7, YAP1, YES1, YWHAB, YWHAG, YWHAQ, ZEB1, ZIC3, ZNF266, ZNF420
